# endothelial tube lumen extension (GO:0097498)

Organism: Rattus norvegicus
Source: miEAA, GO Annotations indirect mature

microRNAs (2):
- rno-miR-133a-5p
- rno-miR-141-3p
